SUMO binding
Aspergillus nidulans FGSC A4, Gene Ontology annotations

Binding to the small ubiquitin-like protein SUMO.

Identifier: GO:0032183
Parent terms: is a ubiquitin-like protein binding
Aspect: molecular function
Evidence codes: IEA electronic annotation

Genes annotated directly (1):
- ANIA_00329 (polyubiquitin-binding protein UFD1): enables, IEA
